Organism: Homo sapiens
Source: Gene Ontology annotations
Aspect: biological process
Evidence codes: IBA biological aspect of ancestor; IDA direct assay; IEA electronic annotation

Genes annotated directly (10):
- GOT1 (glutamic-oxaloacetic transaminase 1): involved in, IEA
- PCK2 (phosphoenolpyruvate carboxykinase 2, mitochondrial): involved in, IBA; IEA
- MDH1B (malate dehydrogenase 1B): involved in, IBA
- FAHD1: involved in, IDA PMID:38287013
- FAHD2A (fumarylacetoacetate hydrolase domain containing 2A): involved in, IDA PMID:38287013; IEA
- NIT2 (nitrilase family member 2): involved in, IBA
- ACLY (ATP citrate lyase): involved in, IDA PMID:1371749
- FAHD2B (fumarylacetoacetate hydrolase domain containing 2B): involved in, IDA PMID:38287013; IEA
- PCK1 (phosphoenolpyruvate carboxykinase 1): involved in, IDA PMID:30193097; IBA; IEA
- MDH1 (malate dehydrogenase 1): involved in, IBA

GO term: oxaloacetate metabolic process
The chemical reactions and pathways involving oxaloacetate, the anion of oxobutanedioic acid, an important intermediate in metabolism, especially as a component of the TCA cycle.
Identifier: GO:0006107
Synonyms: oxaloacetate metabolism
Parent terms: is a dicarboxylic acid metabolic process
